Disease: spleen cancer
Species: Mus musculus
Database: Rat Genome Database disease ontology annotations
Description: A lymphatic system cancer that affects white blood cells and involves tumor deposits in the spleen.
Identifier: DOID:672
Synonyms: cancer of spleen; malignant Splenic tumor; malignant tumour of spleen; spleen cancers; splenic cancer; splenic cancers
Parent terms: is a lymphatic system cancer; is a Splenic Neoplasms
Child terms with annotated genes: splenic marginal zone lymphoma (1)
Evidence codes: IMP mutant phenotype

Genes annotated directly (1):
- Ramp2 (receptor (calcitonin) activity modifying protein 2): ameliorates, IMP PMID:31754214

Further genes annotated to more specific terms (1):
Cd79b
